Signature: ncRNAs involved in Wnt signaling in hepatocellular carcinoma
Species: Homo sapiens
Database: PTMsigDB
Category: WikiPathways pathway sites

Proteins with sites that go down (3):
- TCF7L2 (transcription factor 7 like 2): T212 down; T201 down
- CTNNB1 (catenin beta 1): S29 down; T41 down
- LEF1 (lymphoid enhancer binding factor 1): S166 down; T155 down
